GO term: xyloglucan 1,6-alpha-xylosidase activity
Species: Escherichia coli K-12
Database: Gene Ontology annotations
Description: Catalysis of the hydrolysis of xyloglucan side chains so as to remove unsubstituted D-xylose residues attached to the glucose located at the non-reducing terminus.
Identifier: GO:0080176
Parent terms: is a hydrolase activity, hydrolyzing O-glycosyl compounds
Aspect: molecular function
Evidence codes: IDA direct assay

Genes annotated directly (1):
- yicI (alpha-D-xyloside xylohydrolase): enables, IDA PMID:15294295
